SNAI3 (snail family transcriptional repressor 3)
Homo sapiens, ChEA3 tissue library, osteoblast

Content: genes co-expressed with the factor in samples of this tissue

Co-expressed genes (300):
KCND2 CEP295NL ZFAT RP11-420B22.2 CTD-2381F24.1 RP11-201O14.1 CHCHD4P5 EVI2A RP1-34B20.21 H2BC10 H2AC17 H2BC4 ZNF415P1 H2BC13 H1-5 AC004945.1 H2AC14 H2AC21 RP11-170N16.2 MTRNR2L10 AL358113.1 SNRPGP18 RPS3AP42 AP000857.2 H2AC4
TRAPPC2P2 OR3D1P NFU1P2 RPS26P5 AC083875.2 TMEM14EP RP11-5N19.3 TAS2R30 EIF4E2P1 SLC25A47P1 AC093084.1 RP11-3K24.3 RP11-277I20.2 RP11-21M7.2 OMG MTRNR2L1 CTD-2008O4.1 RIMBP3C RP11-673D15.7 H4C4 HSBP1P1 AC005086.3 LRRTM2 RP1-27C22.1 RSU1P3
MTRNR2L12 RP11-81B10.2 RAB37 H2AC7 RP11-193I22.2 MTRNR2L8 PLCG2 KCNJ13 TNPO1P1 FAM133CP RP4-777G9.1 ELOBP4 STON2 RP11-430H12.2 HLA-Z MTRNR2L13 ANAPC10P1 H2AC13 RP11-410C4.2 CTB-20D2.1 H1-4 RP11-19G24.2 MARK2P8 FNIP1 RP11-486G15.1
H2BC3 H4C6 MAPK9 APOBEC4 H3C3 CTB-159G17.4 GPR137C NIP7P3 HLA-DPB2 GPR18 RP11-144O23.22 H4C5 H2AC12 H4C3 INSIG1 RP11-475D10.5 RP11-393I2.2 OR12D3 ZNF460 RP11-180I4.1 RP11-320P11.1 ZNF442 RPS16P5 SNX2P2 RP11-768G7.1
AC016549.1 SLCO4C1 H4C16 GPR22 MKRN5P LGR6 PPEF2 TAS2R9 RP11-231N9.1 RP11-176H8.1 RP11-795J1.2 LARP4P AC096921.2 RP11-162A12.3 TAS2R13 RP11-613M10.8 RP11-470B22.1 RP1-102G20.4 H2AC16 DIP2C-AS1 PRR13P1 H3C10 KATNBL1P2 DDX3P2 AC069063.2
GNG10P1 RP11-124L9.1 FMO3 IL7 H2BC15 AP000769.1 CTC-527H23.1 RTL1 ACSM5 RPL36AP48 ANKRD30BL H4C2 ZSWIM1 RP11-95J11.1 SMG1P3 PLLP AC007790.4 RP11-43D4.2 CDH5 RP5-916O11.3 RP11-567O18.1 USH2A EIF1AD RP11-603K19.1 PHB1P2
HSPBAP1 BLID KRT18P12 ANKRD44 ILF2P1 SHOC1 SPATA31G1 AC004076.9 KIAA0825 RP11-420K10.1 RP11-532F6.2 DISC1 RP11-288K12.1 LPIN1 MTRNR2L6 AP004290.1 MTCYBP32 H4C11 H2AC20 RP11-272L13.4 RP11-666A8.11 BMS1P22 RALGAPA1P1 LONRF2P1 CTA-298G8.2
H2BC21 RP11-211A18.1 HSPD1P11 ANKRD36C RP11-631M6.3 SMG1P1 RP11-17E4.1 H2AC15 H3C11 RP11-613H2.1 AC007327.6 ATP8A2P2 ZNF552 RPSAP57 RP11-182I10.2 PPP1R17 DYNC2H1 AMFR RPL3P6 VNN3P ZNF557 PCDHGB8P RP11-453N18.1 CDKAL1 AC013286.1
PNPT1P1 TRIM17 DNAH7 CCDC7 CCDC171 HNRNPA1P29 MTCO1P19 SUMO2P8 RP11-307N16.6 DDX18P5 POMK UHRF2P1 ACSS2 RP13-461N9.2 AC121251.1 AC000367.1 PSAPL1 CBX5P1 RP11-2J18.1 RP11-1J11.1 SPECC1 GRAMD4P7 H3C12 TAS2R64P UBE2FP2
SEPTIN7P6 RP11-272L13.2 KLHL24 ZNF490 COX6CP14 EML2 CXCR6 IPO8P1 SUMO2P14 RP11-8L18.3 OR7E13P H3C2 YBX1P3 RP11-530N7.2 LHFPL5 DNAJC19P8 ACSL5 SPATA12 RP11-384L8.2 B3GALNT1P1 POU5F2 CTD-2278B20.1 SNRPCP17 RP11-687F6.4 AMBRA1
RNF169 MTRNR2L11 RP4-728D4.3 MTND4P32 H2BC18 RPL21P23 SAMD11P1 CTD-2017C7.3 RP11-424M22.1 TRAJ5 STK17B KRT18P31 RP11-10L12.2 OR7E2P SLC1A6 HMGB1P23 RLIMP1 AC006355.3 FAM204CP H3C1 TNRC6B SWT1 RP11-16E23.4 GDAP2 RP11-674I16.1
AC140076.1 POU5F1P5 DAOA C19orf67 RP11-351O1.4 AC074375.1 PCCA SMG1P4 USP3 TAS2R43 RPL17P17 RP5-979D14.1 ZNF792 PKD2L2 RP11-397P13.6 RP11-15J10.8 RPL31P20 RP11-208G20.3 CD38 HNRNPA1P68 RPL18P10 DYNAP RP3-453I5.2 PCNAP1 RP11-167P22.4
